# male sterile (part 1 of 2)

Organism: Drosophila melanogaster
Source: FlyBase phenotype annotations (phenotypic class, or the anatomical structure affected)
Aspect: phenotypic class

A phenotype that is the inability of males to produce fertilized eggs as a result of mating.

Genes whose perturbation gives this phenotype (641):
- 14-3-3epsilon: 14-3-3ε<j2B10> PMID:22666326; 14-3-3ε<ex4> PMID:22666326
- ab: ab<1D> (recessive) PMID:7498790; ab<60M> (recessive) PMID:7498790; ab<G9> (recessive) PMID:7498790; 1 more
- abd-A: abd-A<iab4,5-DB> (recessive) PMID:3935319; abd-A<iab4,5-DB> (recessive) PMID:8349112; abd-A<iab4-302> PMID:1358590
- Abd-B: Abd-B<iab8-D14> PMID:3935319; Abd-B<297> (dominant) PMID:3935319; Abd-B<iab9-65> (dominant) PMID:3935319; 7 more
- ac (achaete): ac<Hw-1+R1> PMID:3002632
- acd(2)5M8: acd(2)5M8<5M8> PMID:9405700
- acd(2)5N30: acd(2)5N30<5N30> PMID:9405700
- Ack: Ack<86> PMID:23562806
- Acn: Acn<2> PMID:8683095; Acn<fs1> (recessive) PMID:8683095; Acn<4> (recessive) PMID:8683095
- Adar: Adar<7> PMID:38891830
- ago: ago<5-HA-2760> PMID:33875704
- alphaTub84B (alpha-Tubulin at 84B): αTub84B<7> PMID:9188100; αTub84B<GFP> (dominant) PMID:29122984; αTub84B<ΔC> (dominant) PMID:29122984; 1 more
- aly: aly<1> (recessive, heat sensitive) PMID:8620860; aly<6> (recessive) PMID:8620860; aly<z3-1393> PMID:11076766; 9 more
- amb: amb<1> (recessive)
- ano (anomogenitals): ano<1> (recessive)
- aop: aop<yan-1> PMID:1505027
- ap: ap<4> (recessive) PMID:1503549
- Apl: Apl<null2> PMID:29459709; Apl<null1> PMID:29459709
- ara: ara<1> (recessive) PMID:8892233
- Arf6: Arf6<1> PMID:18039970
- asl: asl<1>; asl<1> (recessive) PMID:9700163
- asp: asp<DD2> PMID:8913753; asp<DD3> PMID:8913753; asp<DD9> PMID:8913753; 1 more
- asun: asun<f02815> PMID:19357193; asun<f02815> PMID:23904267
- Atg8b: Atg8b<5-14> PMID:38701988
- atlas: atlas<Δ> (recessive) PMID:34478447
- ATPsynbetaL (ATP synthase, beta subunit-like): ATPsynβL<Z0797> PMID:23409089; ATPsynβL<Z1317> PMID:23409089
- ats: ats<1> (recessive)
- aub: aub<sting-1> (recessive) PMID:9927466
- aux: aux<I670K> PMID:16682530
- ball: ball<EP863> (recessive); ball<Z3-0437> PMID:16230526
- bam: bam<z3-2884> PMID:10924476; bam<1> PMID:2279698
- bel: bel<neo30> PMID:15572142; bel<neo30> PMID:1849859; bel<cap-1> (recessive) PMID:10471706
- ber: ber<1> (recessive)
- bet: bet<04066> (recessive) PMID:10471706
- betaTub60D: βTub60D<4> (recessive) PMID:2127581
- betaTub85D: βTub85D<3> PMID:7705629; βTub85D<432> PMID:7705629; βTub85D<6> PMID:7705629; 13 more
- bf: bf<1>
- bgcn: bgcn<QS2> (recessive) PMID:10924476; bgcn<z2-1185> (recessive) PMID:10924476; bgcn<oe1> (recessive) PMID:10924476; 3 more
- Bin1: Bin1<R7-18>
- bla: bla<1> (recessive)
- blanks (blanks): blanks<KG00804> (recessive) PMID:21912621; blanks<KG00804> (recessive) PMID:21300896
- blc: blc<WE> PMID:1783295
- blw: blw<03972> (recessive) PMID:9790593; blw<A2-2-27> (recessive) PMID:9790593; blw<A2-2-27> (recessive); 2 more
- bob: bob<1> (recessive) PMID:10471706
- boc: boc<1> (recessive) PMID:10471706; boc<1> (recessive) PMID:8244010
- bol: bol<2> (recessive) PMID:8657280; bol<1> (recessive) PMID:9232593; bol<1> (recessive) PMID:8244010; 2 more
- bond: bond<e03675> PMID:26369287; bond<Z3437> PMID:19933170; bond<Z5274> PMID:19933170; 1 more
- Bpt: Bpt<5> PMID:1577196; Bpt<J> (recessive) PMID:1577196; Bpt<W> PMID:1577196
- Brca2: Brca2<KO> (recessive) PMID:30207912
- bru1: bru1<01284> (recessive) PMID:10471706
- brun: brun<Z0704> PMID:19934220; brun<Z3358> PMID:19934220
- brw: brw<1>
- Btk: Btk<fic-P> PMID:10330180
- Bug22: Bug22<KO> PMID:24414207
- bwl: bwl<1>
- Bx: Bx<hdp-a-rwg> (recessive)
- ca: ca<89300-1> (recessive)
- Cad99C (Cadherin 99C): Cad99C<248A> PMID:26673329
- can: can<1> (recessive) PMID:8620860; can<1> PMID:11316795; can<6> PMID:11316795; 21 more
- Cap-D3: Cap-D3<EY00456> PMID:18927632
- caup: caup<1> (recessive) PMID:8892233
- Cds: Cds<CB-0128-3> PMID:26791243; Cds<EY08412> PMID:26791243; Cds<UM-8246-3> PMID:26791243
- Cep135: Cep135<c04199> (recessive) PMID:19321663; Cep135<f01951> (recessive) PMID:19321663; Cep135<c04199> PMID:19321663
- CG12069: CG12069<X2> PMID:22435069; CG12069<X2>; CG12069<X1> PMID:22435069
- CG12395: Spef1a<1> PMID:40492112
- CG12674: Paf1L<FS1> PMID:39332828
- CG13032: Ccdc13<1> PMID:40492112
- CG17801: trabl<sim> PMID:39772737
- CG31546 (uncharacterized protein): CG31546<KO> PMID:39739532
- CG31759: CG31759<01284> (recessive) PMID:10471706
- CG31802: CG31802<KO> PMID:39739532
- CG4511: PhLP3<EY13373> PMID:39480878
- CG9899: Ctr9L<LF> PMID:40763999
- chb: chb<S068607> (recessive) PMID:10747094; chb<5> (recessive) PMID:12538517; chb<S068607> PMID:12538517; 1 more
- Chc (Clathrin heavy chain): Chc<4> (recessive) PMID:9550716
- chec (che caos): chec<1>
- chic: chic<10> PMID:12454065; chic<221> (recessive); chic<37> PMID:8756289; 10 more
- cic: cic<4> PMID:28278156
- clu: clu<169> PMID:23835532; clu<EP969> PMID:19638420
- clv-2: clv-2<D> (recessive)
- cmb: cmb<KO> (recessive) PMID:31391193; cmb<KO> PMID:40396915
- cn: cn<83c17>; cn<79h2>; cn<88g69>; 10 more
- cnn: cnn<B4> PMID:10469591; cnn<Cdk6A.Ubi> PMID:38233576; cnn<mfs7> (recessive) PMID:10357928; 12 more
- Cog7: Cog7<z-4495> PMID:22946051; Cog7<z-2805> PMID:22946051; Cog7<z-5797> PMID:22946051
- COX4L: COX4L<KO> (recessive) PMID:35327978
- Cpes: Cpes<1> PMID:36713590; Cpes<KO> PMID:30185559
- cpl: cpl<1>
- cpw (canopy wing): cpw<1> (recessive)
- crl: crl<P4> (recessive); crl<P4> (recessive) PMID:10880487
- crm: crm<sa> PMID:5713611; crm<sa2> PMID:5713611
- csn: csn<HB156> (recessive); csn<HB156> PMID:11553926
- csul: csul<e00797> PMID:16753561
- ctp (cut up): ctp<G0248>; ctp<ins1> PMID:15020714
- cuc: cuc<1> (recessive) PMID:10471706; cuc<1> (recessive) PMID:9335599
- cue: cue<2> (recessive) PMID:10471706
- Cul3: Cul3<mds1> PMID:17880263; Cul3<mds2> PMID:17880263; Cul3<mds4> PMID:17880263; 4 more
- CycB: CycB<2> PMID:9851980; CycB<3> PMID:9851980; CycB<2g> (recessive)
- Cyp40: Cyp40<KO> (recessive) PMID:33176138
- Cyt-b5: Cyt-b5<k09716> PMID:21279680
- Cyt-c-d: Cyt-c-d<EP2305> PMID:12737804; Cyt-c-d<Z21091> PMID:16362035; Cyt-c-d<bln1> PMID:12737804; 2 more
- Dab: Dab<1>
- dally: dally<gem> (recessive)
- Dark: Dark<L46> PMID:16362035; Dark<N28> PMID:16362035; Dark<P46> PMID:16362035
- dbf: dbf<1> (recessive) PMID:10471706; dbf<1> PMID:18405358
- DCTN5-p25: DCTN5-p25<Z4556>
- ddbt: ddbt<Z4344> (recessive) PMID:27029731
- Ddx1: Ddx1<AX> (recessive) PMID:26433063
- dft: dft<1>
- dia: dia<1> (recessive) PMID:10471706; dia<1> (recessive) PMID:9450933; dia<1> (recessive) PMID:7821209; 1 more
- Diap1 (Death-associated inhibitor of apoptosis 1): Diap1<Apoliner.αTub84B> PMID:18779587
- Dic61B: Dic61B<c05439> PMID:22145020; Dic61B<f07138> PMID:22145020; Dic61B<ms21> (recessive) PMID:17114940; 2 more
- didum: didum<Q1052st> (recessive) PMID:16126191
- Diedel: Diedel<Δ1> PMID:35522719
- Dis3l2: Dis3l2<12> PMID:33370287
- diva: diva<1> PMID:7857635; diva<2> PMID:7857635
- dj: dj<βTub85D.EGFP> PMID:16477641
- Dlc90F: Dlc90F<e155> (recessive) PMID:15090621; Dlc90F<05089> PMID:15090621; Dlc90F<12.2> (recessive) PMID:11405626; 4 more
- Dnaaf3: Dnaaf3<ΔCR> PMID:34553759
- Dnaaf6: Dnaaf6<null> PMID:35873488
- Dnah3: Dnah3<MB05004> PMID:26608786
- dolly-1: dolly-1<03817> (recessive) PMID:10471706; dolly-1<03817> PMID:18405358
- dolly-2: dolly-2<Z4879> PMID:18405358
- Dpy-30L2: Dpy-30L2<6-1> PMID:18588663
- Dronc: Dronc<I24> PMID:16362035; Dronc<I29> PMID:16362035; Dronc<L32> PMID:16362035
- drw: drw<1> (recessive)
- dsx: dsx<2> (recessive); dsx<12> (recessive); dsx<13> (recessive); 2 more
- Duba: Duba<107> PMID:27518434
- dud: dud<Hb328> (recessive) PMID:9550716
- dwg: dwg<7> PMID:4624778; dwg<1>; dwg<2> (recessive)
- e(y)6: e(y)6<1> (recessive) PMID:2558282; e(y)6<2> (recessive) PMID:2558282; e(y)6<3> (recessive) PMID:2558282
- EcR: EcR<06410> (recessive) PMID:10471706; EcR<06410> (recessive) PMID:9550716
- ef (elfin): ef<1>
- eff: eff<5> PMID:1849859; eff<2> PMID:1849859; eff<1> PMID:1849859; 9 more
- eIF2A: eIF2A<c00723> PMID:34278643
- eIF3m: eIF3m<L> PMID:23913920
- eIF4E5: eIF4E5<B8b> PMID:36695474; eIF4E5<D19a> PMID:36695474; eIF4E5<B8a> PMID:36695474
- eIF4G2: eIF4G2<Z3-3283> PMID:17611220; eIF4G2<BR21-37> PMID:17611220; eIF4G2<Z3-3283> (recessive) PMID:17611222; 1 more
- emm: emm<1> (recessive) PMID:10471706
- EndoGI: EndoGI<e00915> PMID:19129189
- endos: endos<S067006> PMID:21852956
- eRF3: eRF3<63D> PMID:9556329
- Erk7: Erk7<1> PMID:33369866
- exu: exu<3> PMID:2249760; exu<3> PMID:1756733; exu<4> (recessive) PMID:8070663; 14 more
- eya: eya<3> PMID:12781687
- f: f<Ee5> PMID:7513798
- Fas2: Fas2<spin> PMID:12702654
- Fas3: Fas3<A142> PMID:23946443
- fbl: fbl<1> (recessive) PMID:10471706; fbl<00713> (recessive); fbl<00713> (recessive) PMID:10471706
- fin: fin<1>
- Fmr1: Fmr1<3> PMID:17110444; Fmr1<Δ50M> PMID:20442204; Fmr1<Δ50M> (recessive) PMID:25908854
- fnc: fnc<1>
- fru: fru<4> PMID:7555733; fru<4> (recessive) PMID:10471706; fru<3> (recessive) PMID:10471706; 2 more
- fs(2)eo1 (female sterile (2) eo1): fs(2)eo1<PV30> PMID:1783295
- fs(2)eo4: fs(2)eo4<PB6> PMID:1783295
- fs(2)eo7 (female sterile (2) eo7): fs(2)eo7<PP22> PMID:1783295
- Fsn: Fsn<f06595> PMID:17697379
- fwd: fwd<neo1> PMID:1849859; fwd<neo1>
- fws (four way stop): fws<Z1201> (recessive) PMID:12529436; fws<Z0161> (recessive) PMID:12529436
- fzo: fzo<1> (recessive) PMID:9230308; fzo<2> (recessive) PMID:9230308
- gdrd (goddard): gdrd<1> (recessive) PMID:33712569
- ge: ge<1> (recessive)
- gish: gish<04895> PMID:20826312; gish<EX04895> PMID:23797108; gish<KG03891> PMID:20826312; 1 more
- glide: glide<1> (recessive)
- Gorab: Gorab<WT.Ubq.C-GFP> PMID:29892014
- gr: gr<1>
- Grip128: Grip128<352> PMID:16971473; Grip128<326> PMID:16971473
- Grip163: Grip163<Δ11> PMID:39448788
- Grip84: Grip84<PG36> PMID:16236791
- Grip91: Grip91<3> PMID:12571290; Grip91<S> PMID:12571290
- GstS1: GstS1<GS2160> (recessive) PMID:11358508
- gudu: gudu<KO> PMID:40335644
- H: H<WA> PMID:38790181; H<mutNLS3NES> PMID:38790181
- hay: hay<nc2> (recessive); hay<nc2> PMID:1458540; hay<nc2> (recessive, heat sensitive) PMID:3128461; 1 more
- HBS1 (HBS1): HBS1<1> PMID:30824860; HBS1<48> PMID:30824860; HBS1<172> PMID:30824860
- Hel89B: Hel89B<08724> (recessive) PMID:10471706
- heph: heph<2> (recessive) PMID:12805208; heph<2> (recessive) PMID:10471706; heph<2-d1> PMID:20616016; 2 more
- hfp: hfp<9> (recessive) PMID:11879639
- hmw: hmw<1> PMID:24554765
- hop: hop<26>; hop<25>
- HP1e: HP1e<null> PMID:26151671
- hpa: hpa<1>
- Hsp60B: Hsp60B<06619> (recessive) PMID:10471706
- Hsp60C: Hsp60C<KO> PMID:33177084
- Hsp83: Hsp83<08445> PMID:20062045; Hsp83<08445> (recessive) PMID:10471706; Hsp83<08445> (recessive) PMID:10049923
- HtrA2: HtrA2<Δ1> PMID:19282869; HtrA2<Δ1> PMID:23523076; HtrA2<S364A.βTub85D> PMID:19118185; 4 more
- hup: hup<1> (recessive)
- hyd: hyd<37> PMID:7958417; hyd<1> (recessive) PMID:402295
- Ibf2 (Insulator binding factor 2): Ibf2<GSV17> PMID:24502977
- ifc (infertile crescent): ifc<1> (recessive) PMID:9819060; ifc<des> (recessive) PMID:9003299; ifc<59I> (recessive) PMID:9819060; 2 more
- Inos: Inos<ΔDF> PMID:29991509; Inos<KG07679> PMID:29991509
- jar (jaguar): jar<1> (recessive) PMID:10471706; jar<mmw14> (recessive) PMID:10588662; jar<2> (recessive) PMID:10471706; 1 more
- JYalpha: JYalpha<KG09295> PMID:16960009; JYalpha<8c> PMID:16960009; JYalpha<P> PMID:39804955; 1 more
- Kap-alpha1: Kap-α1<Z5234> PMID:23409089; Kap-α1<Z5120> PMID:23409089; Kap-α1<Z4826> PMID:23409089; 1 more
- kl-1: kl-1<B13>
- kl-2: kl-2<E8> PMID:6430748; kl-2<E7> PMID:6430748; kl-2<B37>; 6 more
- kl-3: kl-3<104b> PMID:9755204; kl-3<28> PMID:9755204; kl-3<104b>; 2 more
- kl-5: kl-5<R50> PMID:1936957; kl-5<E17> PMID:6430748; kl-5<R50>; 3 more
- klhl10: klhl10<1> (recessive) PMID:17880263; klhl10<5> (recessive) PMID:17880263; klhl10<4> (recessive) PMID:17880263; 4 more
- Klp3A: Klp3A<63e4> PMID:7730406
- knon: knon<1400> PMID:28335714
- Kpc1: Kpc1<MI12673> PMID:33378371
- Kpc2: Kpc2<1> PMID:33378371; Kpc2<Z2-5905> PMID:33378371
- ks-1: ks-1<S23>; ks-1<J165> PMID:1936957; ks-1<J165>; 3 more
- ks-2: ks-2<15> PMID:9755204; ks-2<69> PMID:9755204; ks-2<23> PMID:9755204
- l(1)10Bh: l(1)10Bh<2ms>; l(1)10Bh<3ms>
- l(1)12: l(1)12<1> (heat sensitive) PMID:97511
- l(1)291-53: l(1)291-53<1> (recessive) PMID:17246887
- l(1)63: l(1)63<1> (heat sensitive) PMID:97511
- l(1)8: l(1)8<1> (heat sensitive) PMID:97511
- l(1)G0006: l(1)G0006<G0006>
- l(1)G0141: l(1)G0141<G0141>
- l(1)G0210: l(1)G0210<G0210>
- l(2)35Fg (lethal (2) 35Fg): l(2)35Fg<Z2416>
- l(2)51Fb: l(2)51Fb<4A> (recessive) PMID:8978056
- l(3)68Ag: l(3)68Ag<4> PMID:3082712
- l(3)76BDg: l(3)76BDg<Z6059> PMID:23409089; l(3)76BDg<Z1128> PMID:23409089; l(3)76BDg<Z3146> PMID:23409089
- l(3)97De: l(3)97De<2.1> PMID:8099708
- Lam: Lam<P> (recessive) PMID:9166402
- larp: larp<S022529> PMID:17951964; larp<43> PMID:17951964; larp<S003108> PMID:17951964; 1 more
- Lasp: Lasp<1> (recessive) PMID:18655828
- lgh: lgh<1>
- Liprin-alpha: Liprin-α<oos> (recessive) PMID:21084592
- Lis-1: Lis-1<k11702> PMID:22764052
- lncRNA:CR45362 (long non-coding RNA:CR45362): lncRNA:CR45362<KO> PMID:33720346
- lncRNA:iab4: lncRNA:iab4<302> PMID:1358590; lncRNA:iab4<DB> (recessive) PMID:3935319; lncRNA:iab4<DB> (recessive) PMID:8349112
- lncRNA:iab8: lncRNA:iab8<05649> PMID:22654672
- loopin-1: loopin-1<MI06848> (recessive) PMID:30802236
- lost: lost<1> (recessive) PMID:21752933
- lup-1: lup-1<HB223> (recessive) PMID:15338233; lup-1<HB223>; lup-1<Z3-0873> (recessive) PMID:15338233
- lup-2: lup-2<HB933> (recessive) PMID:15338233; lup-2<HB267> (recessive) PMID:15338233; lup-2<HB933>; 1 more
- lup-3: lup-3<HB108>; lup-3<HB108> PMID:18405358
- lup-4: lup-4<HA30> PMID:18405358; lup-4<HA10> PMID:18405358; lup-4<HA30>
- m: m<66d>
- M(3)80: M(3)80<1> (recessive, heat sensitive) PMID:6795082
- maca: maca<R1> (dominant) PMID:34181646; maca<null> (dominant) PMID:34181646
- mago: mago<1> (maternal effect, recessive) PMID:8026338
- mal: mal<3>
- mam: mam<40-rv1>
- MAN1: MAN1<Δ81> (recessive) PMID:18723885; MAN1<ΔC> PMID:20036230
- mbr: mbr<1> PMID:8790424
- mdg (midgoid): mdg<1> (recessive)
- meg: meg<1> (recessive)
- mei-P26: mei-P26<mfs1> (recessive) PMID:10924472
- mei-S332: mei-S332<4> PMID:1582560; mei-S332<8> PMID:1582560; mei-S332<7> PMID:1582560; 1 more
- Mer: Mer<4> PMID:18186933
- mfr: mfr<Z1250> PMID:17386097; mfr<Z4901> PMID:17386097; mfr<Z4070> PMID:17386097; 10 more
- mfrn (mitoferrin): mfrn<SH115> (recessive) PMID:20565922
- mfs(1)6E: mfs(1)6E<P> (recessive) PMID:11412033
- mfs(2)350: mfs(2)350<1> (recessive) PMID:6777425
- mfs(3)1: mfs(3)1<1> (recessive)
- mfs(3)73A: mfs(3)73A<1> (recessive) PMID:2118870
- mfs(3)D4: mfs(3)D4<D4> (recessive) PMID:8776866
- mfs(3)D83: mfs(3)D83<D83> (recessive) PMID:8776866
- mfs(3)G: mfs(3)G<1>
- Mgat1: Mgat1<1> (recessive) PMID:16522637
- mgr: mgr<DD1> PMID:8913753
- Mhc: Mhc<E1570K> (recessive) PMID:10471711
- mia: mia<1> (recessive) PMID:8620860
- mib: mib<1>
- mil: mil<hanabi-1> PMID:23454210
- mino: mino<z3-5967> (recessive) PMID:23788724
- mip120: mip120<67> (recessive) PMID:17403774
- mip40: mip40<EY16520> (recessive) PMID:17403774
- mle: mle<4> PMID:9507080; mle<1> PMID:9184214; mle<1> PMID:9507080; 1 more
- mlt: mlt<e00818> PMID:23121292; mlt<4210> (recessive) PMID:9550716
- mmm: mmm<MB04232> PMID:34822845
- mn: mn<1>
- mod: mod<07570> (recessive) PMID:10471706
- mod(mdg4): mod(mdg4)<Z3-3298> (recessive) PMID:17277376
- Mod(Prat:bw)2-4: Mod(Prat:bw)2-4<2-4> (recessive) PMID:12930749
- moz: moz<5720> (recessive) PMID:9550716; moz<UK> (recessive) PMID:9550716
- ms(1)1 (male sterile (1) 1): ms(1)1<1> PMID:114601; ms(1)1<1>
- ms(1)10: ms(1)10<1> PMID:114601
- ms(1)10A: ms(1)10A<11>; ms(1)10A<2>; ms(1)10A<5>; 9 more
- ms(1)12: ms(1)12<1> PMID:114601
- ms(1)14 (male sterile (1) 14): ms(1)14<1>; ms(1)14<1> PMID:114601
- ms(1)16: ms(1)16<1> PMID:114601; ms(1)16<1>
- ms(1)19E: ms(1)19E<1> PMID:97511; ms(1)19E<2> PMID:97511
- ms(1)19Fa: ms(1)19Fa<4> PMID:97511; ms(1)19Fa<5> PMID:97511; ms(1)19Fa<3> PMID:97511; 1 more
- ms(1)19Fc: ms(1)19Fc<4> PMID:97511; ms(1)19Fc<1> PMID:97511; ms(1)19Fc<2> PMID:97511; 1 more
- ms(1)19Fd: ms(1)19Fd<3> PMID:97511; ms(1)19Fd<1> PMID:97511; ms(1)19Fd<2> PMID:97511; 1 more
- ms(1)202: ms(1)202<1> PMID:413701
- ms(1)20Aa: ms(1)20Aa<499> PMID:97511; ms(1)20Aa<RD35> PMID:97511; ms(1)20Aa<436> PMID:97511; 1 more
- ms(1)20Ab: ms(1)20Ab<293> PMID:97511; ms(1)20Ab<102> PMID:97511; ms(1)20Ab<RA45> PMID:97511
- ms(1)244: ms(1)244<1> PMID:413701
- ms(1)266: ms(1)266<1> PMID:407115
- ms(1)268: ms(1)268<1> PMID:407115
- ms(1)280: ms(1)280<1> PMID:407115
- ms(1)287: ms(1)287<1> PMID:407115
- ms(1)294: ms(1)294<1> PMID:413701
- ms(1)3: ms(1)3<1> PMID:114601
- ms(1)4: ms(1)4<1>; ms(1)4<1> PMID:114601
- ms(1)401: ms(1)401<1> (recessive) PMID:407115
- ms(1)413: ms(1)413<1> PMID:407115; ms(1)413<2> PMID:407115; ms(1)413<3> PMID:407115
- ms(1)516: ms(1)516<1> (recessive) PMID:407115; ms(1)516<1> PMID:413701
- ms(1)66 (ms(1)66): ms(1)66<1> PMID:407115
- ms(1)7: ms(1)7<1> PMID:114601; ms(1)7<1>
- ms(1)RA20: ms(1)RA20<1> PMID:407115
- ms(1)RA40: ms(1)RA40<1> PMID:413701
- ms(1)RD15: ms(1)RD15<1> PMID:413701; ms(1)RD15<1> PMID:407115
- ms(1)RD33: ms(1)RD33<1> PMID:407115
- ms(1)RD7: ms(1)RD7<1> PMID:407115; ms(1)RD7<1> PMID:413701
- ms(1)S21: ms(1)S21<S21> PMID:97511
- ms(2)05704: ms(2)05704<05704> PMID:26110638; ms(2)05704<05704> (recessive) PMID:10471706; ms(2)05704<05704> (recessive) PMID:9550716
- ms(2)1: ms(2)1<1>
- ms(2)10R: ms(2)10R<1> (recessive) PMID:4622315
- ms(2)29F: ms(2)29F<07717> (recessive) PMID:10471706
- ms(2)30C: ms(2)30C<07822> (recessive) PMID:10471706
- ms(2)34Fe: ms(2)34Fe<1> (recessive)
- ms(2)35Bi: ms(2)35Bi<z0090> (recessive) PMID:15020468

Identifier: FBcv:0000370
Parent terms: is a sterile
